ZZZ3
Homo sapiens, Enrichr library Transcription Factor PPIs

Set type: proteins that physically interact with the named protein or belong to its complex

Genes (20):
- PBXIP1 (PBX homeobox interacting protein 1)
- TFCP2L1 (transcription factor CP2 like 1)
- SUMO2 (small ubiquitin like modifier 2)
- EPS8 (EGFR pathway substrate 8, signaling adaptor)
- ZNF212 (zinc finger protein 212)
- TFAP4 (transcription factor AP-4)
- MAML3 (mastermind like transcriptional coactivator 3)
- BLZF1 (basic leucine zipper nuclear factor 1)
- DNAJB11 (DnaJ heat shock protein family (Hsp40) member B11)
- ZNF513 (zinc finger protein 513)
- ZNF496 (zinc finger protein 496)
- LZTR1 (leucine zipper like post translational regulator 1)
- TRIM22 (tripartite motif containing 22)
- KAT14 (lysine acetyltransferase 14)
- PCBD2 (pterin-4 alpha-carbinolamine dehydratase 2)
- GATA1 (GATA binding protein 1)
- ZBTB9 (zinc finger and BTB domain containing 9)
- HOXA1 (homeobox A1)
- TADA2A (transcriptional adaptor 2A)
- YEATS2 (YEATS domain containing 2)
